Organism: Homo sapiens
Source: ChEA3 tissue library, pancreas
Content: genes co-expressed with the factor in samples of this tissue

Co-expressed genes (300):
RAD51AP1, CDC20P1, CCDC77, RFC3, BRINP3, PRPS2, RAET1K, DLX1, ULBP2, NKX2-5, AUNIP, CDCA2, SIX4, THOC3, FAM86JP, INTS13, SIX1, RP11-134K13.2, GART, AC021016.7, WDR75, NUF2, DDX47, EEF1E1P1, C5orf34,
RP11-550F7.1, VTA1P1, PBK, MND1, PDHA1, NPM1P9, DKC1, NEK2, MRPS30, MCM6, ATAD2, ZNF280A, CCNA2, DLGAP5, MYC, MRPL30, RTTN, GJB5, GPSM2, RP11-144L1.8, ESCO2, KIF18A, CYB5B, DENND10P1, PHB2,
NUDT19, EN1, NUSAP1, CCDC190, PARPBP, RHNO1, NOG, RP11-321N4.5, HPRT1, NUP155, TTK, DTL, NDC80, CHEK2, PCNA, RP11-457K10.2, KLK5, ACTBP1, NPM1, RP3-382I10.7, YARS2, MRPS6, DUXAP8, RPS8P10, NDC1,
YBX1P2, HMMR, PDHX, CCNB2, RP11-244F12.1, TP63, WDHD1, CDCA7, ZNF887P, ANKRD34B, SHCBP1, WDR12, FBXO5, AC083899.3, ICAM5, MTFR2, DCUN1D5, TUBB2A, PPAT, MAD2L1, RP11-329A14.1, UPK1A, TUBB2BP1, GFM2, NPM1P12,
SLCO1B3, APOBEC3B, RP11-344P13.3, HSPD1P5, RPL37P2, SEMA3A, EIF2S2, BCL2L12, CKAP2, ASNSP1, APOBEC3C, CTD-2554C21.1, AIFM1, EIF3M, GGCT, EEF1A1P16, HSPA8P1, PLK4, NPM1P5, DONSON, YBX1P10, PHLDA1, CSE1L, SLC16A1, GCSHP5,
KPNA2, TFAP2A, GMPS, SRPK1, FARSB, MIS18A, NCAPG, TRIP13, NPM1P24, CDC6, LSM12, CAPZA1, RP11-153M3.1, ERCC6L, CDC45, LIN9, OTX1, CTD-2315A10.1, RAD51, RUVBL1, SPACDR, GNRH1, RPL18P11, RPL37P23, ACTG1P15,
RUMY3, KIF20A, EXO1, BORA, OLA1, RPS7P4, SASS6, AURKB, GLO1, ORC5, ACOT7, COL6A4P1, RBBP4P1, NPM1P6, CDC27P2, MSH2, RP11-382N13.3, SNX5, BZW2, RFC2, RPL5P24, CDC25C, LDHAP5, BTF3P10, RAD54B,
SLC38A2, AC022182.2, RP1-278E11.3, MCM10, MRPL39, KNSTRN, CH17-12M21.1, HOXB8, RP11-193H5.2, FSD1, PAICS, NPM1P35, CSTF2, ACTL6A, CPSF3, GINS4, TMEM171, BRIX1, KIF2C, PKD1L1, PDCD2L, ADIPOR2, LDHAP4, RP11-134E15.2, OSR1,
NLN, ASPM, RP4-641G12.4, CDCA4, MRPS2, RP11-83M16.3, SLC25A5, GNL3LP1, P2RX5, ADORA2B, TUBBP1, TRIM55, CCT4, PSMD5, KIF14, S100A2, ZIC5, NOC3L, NPM1P21, CD109, NPM1P51, PTCD3, GEMIN5, DHFR, RPL7AP33,
TUFM, BUB1, PPIH, MRPS35, ALDH7A1, POLQ, CBY2, RPL35P5, ANKRD27, KRT18P16, HASPIN, SLC5A3, HNRNPA1P32, ORC3, PHB1, EME1, RFC5, TIMCC, EPOP, SGK1, AHSA1, DYNLL1P6, SMC4, GAPDHP1, MRPL37,
CDCA7L, HENMT1, KRT18P37, SHC3, KRT18P45, DEPDC1, SAAL1, BTN2A3P, SCDP1, MRPS9, CNOT9, GSTT2B, RPL24P4, CTLA4, NOB1, FANCB, ZMYM1, CCT8, UBE2C, PRMT3, KIF23, RPL4P5, AC009487.6, USP39, CENPK,
CDK1, SLC7A5P1, SAE1, UBE2SP2, KIF20B, RP11-390K5.1, KRT18P68, DSCC1, GPS2P1, ECT2, NUP37, PMS2P10, UTP15, RPL4P2, TPI1P1, CD9, EEF1A1P4, RPS4XP14, RFC4, NIP7, ORC1, RP4-654H19.2, HNRNPCL2, ACTRT3, UTP4

Transcription factor: NKX1-2 (NK1 homeobox 2)
